Relations of Homo sapiens CEP55 in MSigDB transcription factor motif sets, through Pathway Commons

CEP55 has its expression controlled by E4F1; ELK1; STAT5A.